lateral attachment of mitotic spindle microtubules to kinetochore
Macaca mulatta, Gene Ontology annotations

The cellular process in which sister chromatids become laterally attached to spindle microtubules as part of mitotic metaphase plate congression. Attachment precedes migration along microtubules towards the spindle equator (metaphase plate).

Identifier: GO:0099607
Parent terms: is a attachment of mitotic spindle microtubules to kinetochore
Aspect: biological process
Evidence codes: IEA electronic annotation

Genes annotated directly (1):
- CENPE (centromere protein E): involved in, IEA
